# Angiostrongyliasis

Organism: Homo sapiens
Source: Enrichr library Rare Diseases AutoRIF Gene Lists
Set type: genes associated with a disease
Resource: https://amp.pharm.mssm.edu/geneshot/

Genes (103):
ACE ADA ALB APC ARG1 BAD C2 C3 CASP3 CCK CCL11 CCL17 CCL2 CCR3 CCS CD14 CD19 CD2 CD28 CD4 CD40 CD5 CD69 CD80 CD86
CRP CTLA4 CXCR5 DDT DPT EGF EPO F2 FOS FOXP3 G6PD GAL GAN GAPDH GATA3 GCA GLA GPI HP ICOS IDE IL10 IL13 IL17C IL18
IL21 IL25 IL33 IL33R IL4 IL5 IRF4 ITCH KIT KY LAT LOX MAK MARS1 MBP MIF MIP MLN MPO MUC2 NES NOS2 OAT PALM PF4
PGP PIP POLE PON1 PTGS2 RAG2 REN RETNLB SMCP SP6 SRI STAR STAT6 STH STRADA TANK TF TFF3 TG TGFB1 TLR4 TNF TPM3 TSLP TST
TTPA TYR VIT
